Organism: Saccharomyces cerevisiae S288C
Source: Gene Ontology annotations
Aspect: biological process
Evidence codes: IBA biological aspect of ancestor; IDA direct assay; IEA electronic annotation; IMP mutant phenotype

Genes annotated directly (3):
- NVJ1 (Nvj1p): involved in, IDA PMID:10888680; IMP PMID:10888680
- PEX30 (peroxisome biogenesis protein): involved in, IMP PMID:40407417
- VAC8 (protein anchor VAC8): involved in, IMP PMID:10888680; IEA; IBA

GO term: nucleus-vacuole junction assembly
The aggregation, arrangement and bonding together of a set of components to form a nucleus-vacuole junction (NVJ), membrane contact sites formed between the vacuole membrane and the outer nuclear membrane. In S. cerevisiae these contacts are mediated through direct physical interaction between Vac8p and Nvj1p. The NVJ plays roles in piecemeal microautophagy of the nucleus and in the cytoplasm-to-vacuole targeting pathway.
Identifier: GO:0071562
Synonyms: nucleus-vacuole junction formation; NV junction assembly; NV junction formation; NVJ assembly; NVJ formation
Parent terms: is a cellular component assembly; is a organelle localization by membrane tethering
